Organism: Homo sapiens
Source: MSigDB 2026.2.Hs, GO biological process

Members (13):
FOSB FOS PRKCA CARTPT AVPR1A CALM3 UCN3 FOXO3 GRM5 AANAT PRKN CCND1 NEFL

Gene list: GOBP_RESPONSE_TO_CORTICOSTERONE
response to corticosterone
Exact source: GO:0051412
